Unclear genes
Mus musculus, GenAge model organisms

Genes (2):
- Lmna (lamin A): manipulation: lifespan increase and decrease
- Igf1 (insulin-like growth factor 1): manipulation: lifespan increase and decrease
